Phenotype: rhombomere formation
Species: Danio rerio
Database: ZFIN single-gene phenotypes, by affected structure or process
Description: The process that gives rise to the rhombomere. This process pertains to the initial formation of a structure from unspecified parts. Rhombomeres are transverse segments of the developing rhombencephalon. Rhombomeres are lineage restricted, express different genes from one another, and adopt different developmental fates.
Identifier: GO:0021594
Parent terms: is a anatomical structure formation involved in morphogenesis; part of rhombomere morphogenesis
Child terms with annotated genes: rhombomere boundary formation (5)
Aspect: biological process

Genes whose perturbation gives this phenotype (1):
- spry4 (sprouty homolog 4 (Drosophila)): (decreased process quality) WT + MO3-spry4 ZDB-PUB-110103-6

Further genes annotated to more specific terms (5):
hdac1, rac3b, epha4a, mib1, med12
